Organism: Homo sapiens
Source: MSigDB 2026.2.Hs, GO molecular function

Members (19):
- CHRM5 (cholinergic receptor muscarinic 5)
- CHRNA2 (cholinergic receptor nicotinic alpha 2 subunit)
- CHRNA4 (cholinergic receptor nicotinic alpha 4 subunit)
- CHRM4 (cholinergic receptor muscarinic 4)
- CHRNE (cholinergic receptor nicotinic epsilon subunit)
- CHRM2 (cholinergic receptor muscarinic 2)
- CHRNG (cholinergic receptor nicotinic gamma subunit)
- CHRNA5 (cholinergic receptor nicotinic alpha 5 subunit)
- ANXA9 (annexin A9)
- CHRNA3 (cholinergic receptor nicotinic alpha 3 subunit)
- CHRNA6 (cholinergic receptor nicotinic alpha 6 subunit)
- CHRM1 (cholinergic receptor muscarinic 1)
- CHRNA7 (cholinergic receptor nicotinic alpha 7 subunit)
- CHRNB4 (cholinergic receptor nicotinic beta 4 subunit)
- CHRNB3 (cholinergic receptor nicotinic beta 3 subunit)
- CHRNA1 (cholinergic receptor nicotinic alpha 1 subunit)
- CHRNB1 (cholinergic receptor nicotinic beta 1 subunit)
- CHRM3 (cholinergic receptor muscarinic 3)
- CHRNB2 (cholinergic receptor nicotinic beta 2 subunit)

Gene list: GOMF_ACETYLCHOLINE_RECEPTOR_ACTIVITY
acetylcholine receptor activity
Exact source: GO:0015464
